Organism: Homo sapiens
Source: Rat Genome Database disease ontology annotations
Evidence codes: EXP inferred from experiment; IAGP association of genotype and phenotype; IDA direct assay; IEP expression pattern; IMP mutant phenotype; ISO sequence orthology

Genes annotated directly (57):
- GDF2 (growth differentiation factor 2): EXP from CTD PMID:27394662
- IRX5 (iroquois homeobox 5): EXP from CTD PMID:22581230
- SMAD6 (SMAD family member 6): ISO PMID:11920662
- TNXB (tenascin XB): IAGP from ClinVar PMID:25741868
- GPT (glutamic--pyruvic transaminase): ISO PMID:6140133
- TCIRG1 (T cell immune regulator 1, ATPase H+ transporting V0 subunit a3): IAGP from ClinVar PMID:25741868
- MC4R (melanocortin 4 receptor): IAGP from ClinVar PMID:10199800
- PTGS2 (prostaglandin-endoperoxide synthase 2): ISO PMID:18795192
- TRPM4 (transient receptor potential cation channel subfamily M member 4): IAGP from ClinVar PMID:21887725
- COL1A1 (collagen type I alpha 1 chain): IAGP from ClinVar PMID:12362985; IAGP from ClinVar PMID:15741671; IAGP from ClinVar PMID:17078022; 4 more
- CILP (cartilage intermediate layer protein): IAGP from ClinVar PMID:25741868
- TNFRSF1B (TNF receptor superfamily member 1B): EXP from CTD PMID:15071724
- CTSK (cathepsin K): IAGP from ClinVar PMID:10074491
- MMP2 (matrix metallopeptidase 2): IAGP from ClinVar PMID:25741868
- KIF5B (kinesin family member 5B): IAGP from ClinVar
- BMP7: EXP from CTD PMID:27394662
- SH3BP2 (SH3 domain binding protein 2): IAGP from ClinVar PMID:28492532
- KMT2B (lysine methyltransferase 2B): IAGP from ClinVar
- PLS3 (plastin 3): IAGP from ClinVar PMID:16199547; IAGP from ClinVar PMID:25741868
- ESR1 (estrogen receptor 1): IAGP PMID:15523071
- RUNX1 (RUNX family transcription factor 1): ISO PMID:21252473
- POR (cytochrome p450 oxidoreductase): IAGP from ClinVar PMID:25741868
- ASCC1 (activating signal cointegrator 1 complex subunit 1): IAGP from ClinVar PMID:25741868
- MEPE (matrix extracellular phosphoglycoprotein): EXP from CTD PMID:22504420
- LRP5 (LDL receptor related protein 5): EXP from CTD PMID:22504420; IAGP from ClinVar PMID:25741868
- IQSEC2 (IQ motif and Sec7 domain ArfGEF 2): IAGP from ClinVar PMID:28492532
- COL1A2 (collagen type I alpha 2 chain): IAGP from ClinVar PMID:17078022; IAGP from ClinVar PMID:17576681; IAGP from ClinVar PMID:25741868
- SOX9 (SRY-box transcription factor 9): ISO PMID:21252473
- DENND2B (DENN domain containing 2B): IAGP from ClinVar PMID:25741868
- NTRK1 (neurotrophic receptor tyrosine kinase 1): IAGP from ClinVar PMID:12949319
- TAPT1 (transmembrane anterior posterior transformation 1): IAGP from ClinVar PMID:25741868
- CTNNB1 (catenin beta 1): IAGP from ClinVar PMID:25741868
- IKBKG (inhibitor of nuclear factor kappa B kinase regulatory subunit gamma): IAGP from ClinVar PMID:25741868
- FGF2 (fibroblast growth factor 2): IDA PMID:8033826
- BMP2: EXP from CTD PMID:27394662
- ALPL (alkaline phosphatase, biomineralization associated): IAGP from ClinVar PMID:15135428; IAGP from ClinVar PMID:25741868
- FOXG1 (forkhead box G1): IAGP from ClinVar PMID:19564653
- NF1 (neurofibromin 1): IAGP from ClinVar PMID:11292340
- RUNX2 (RUNX family transcription factor 2): ISO PMID:21252473 | treatment, ISO PMID:26345541
- SERPINF1 (serpin family F member 1): IAGP from ClinVar PMID:25741868
- FGF23 (fibroblast growth factor 23): IAGP from ClinVar PMID:25741868
- PTH (parathyroid hormone): EXP from CTD PMID:16094769; IEP PMID:23043229
- SALL1 (spalt like transcription factor 1): IAGP from ClinVar PMID:28492532
- COL2A1 (collagen type II alpha 1 chain): IAGP from ClinVar PMID:20179744
- RABGAP1 (RAB GTPase activating protein 1): IAGP from ClinVar PMID:25741868
- CLCN7 (Cl-/H+ antiporter 7): IAGP from ClinVar PMID:11741829; IAGP from ClinVar PMID:25741868
- TGFBR2 (transforming growth factor beta receptor 2): EXP from CTD PMID:20358619
- BGLAP: IEP PMID:21784896
- SLC25A13 (solute carrier family 25 member 13): EXP from CTD PMID:22504420
- MIMS1 (mitochondrial inner membrane structural 1): EXP from CTD PMID:22504420
- DKK1 (dickkopf Wnt signaling pathway inhibitor 1): EXP from CTD PMID:22504420
- PTGER2 (prostaglandin E receptor 2): treatment, ISO PMID:12748385
- ALOX5 (arachidonate 5-lipoxygenase): ISO PMID:19884440
- SPTBN1 (spectrin beta, non-erythrocytic 1): EXP from CTD PMID:22504420
- GALNS (galactosamine (N-acetyl)-6-sulfatase): IAGP from ClinVar PMID:15235041
- PECAM1 (platelet and endothelial cell adhesion molecule 1): ISO PMID:21788831
- PKD1 (polycystin 1, transient receptor potential channel interacting): IAGP from ClinVar PMID:25741868

Shown not to apply (1):
- ESR1 : no association, IAGP PMID:15523071

Further genes annotated to more specific terms (59):
- IGF1 (insulin like growth factor 1)
- TNFRSF13B (TNF receptor superfamily member 13B)
- GH1 (growth hormone 1)
- LEPR (leptin receptor)
- IHH (Indian hedgehog signaling molecule)
- ACVR2A (activin A receptor type 2A)
- LEF1 (lymphoid enhancer binding factor 1)
- CXCL1 (C-X-C motif chemokine ligand 1)
- ACP5 (acid phosphatase 5, tartrate resistant)
- MET (MET proto-oncogene, receptor tyrosine kinase)
- IL10 (interleukin 10)
- TRIP4 (thyroid hormone receptor interactor 4)
- LEP (leptin)
- GDF5 (growth differentiation factor 5)
- CYSLTR1 (cysteinyl leukotriene receptor 1)
- VDR (vitamin D receptor)
- CASP1 (caspase 1)
- ADIPOQ (adiponectin, C1Q and collagen domain containing)
- CXCR4 (C-X-C motif chemokine receptor 4)
- IGFBP3 (insulin like growth factor binding protein 3)
- EXOC6B (exocyst complex component 6B)
- CITED2 (Cbp/p300 interacting transactivator with ED-rich tail 2)
- IL6 (interleukin 6)
- AR (androgen receptor)
- CER1 (cerberus 1, DAN family BMP antagonist)
- FXR1 (FMR1 autosomal homolog 1)
- TIMP3 (TIMP metallopeptidase inhibitor 3)
- PDGFB (platelet derived growth factor subunit B)
- MSX2 (msh homeobox 2)
- TNFRSF11A (TNF receptor superfamily member 11a)
- POSTN (periostin)
- IL1A (interleukin 1 alpha)
- UGP2 (UDP-glucose pyrophosphorylase 2)
- KLHL40 (kelch like family member 40)
- ITGB3 (integrin subunit beta 3)
- IL18 (interleukin 18)
- BMP3
- INPP5E (inositol polyphosphate-5-phosphatase E)
- B3GALT6 (beta-1,3-galactosyltransferase 6)
- FN1 (fibronectin 1)
- PGF (placental growth factor)
- S100B (S100 calcium binding protein B)
- BMP4
- TMEM18 (transmembrane protein 18)
- IL2 (interleukin 2)
- KIF22 (kinesin family member 22)
- FGFR1 (fibroblast growth factor receptor 1)
- CSF2 (colony stimulating factor 2)
- ESR2 (estrogen receptor 2)
- ENG (endoglin)
- MSX1 (msh homeobox 1)
- TNFRSF11B (TNF receptor superfamily member 11b)
- TNFSF11 (TNF superfamily member 11)
- NGF (nerve growth factor)
- BMPR2
- BMP6
- CXCL12 (C-X-C motif chemokine ligand 12)
- MIR222 (microRNA 222)
- AGXT (alanine--glyoxylate aminotransferase)

Disease: Bone Fractures
Breaks in bones.
Identifier: DOID:9002589
Synonyms: Bone Fracture; Broken Bone; Broken Bones
Parent terms: is a Wounds and Injuries
Child terms with annotated genes: congenital myopathy 9A (1); spondyloepimetaphyseal dysplasia with joint laxity (3); Closed Fractures (2); Tibial Fractures (15); Skull Fractures (5); Spinal Fractures (9); Stress Fractures (2); Spinal Muscular Atrophy with Congenital Bone Fractures (2); Spontaneous Fractures (5); Osteoporotic Fractures (6); Multiple Fractures (1); Ununited Fractures (4); Rib Fractures (1); Femoral Fractures (30)
